translation initiation factor binding (GO:0031369)
Homo sapiens, miEAA, GO Annotations indirect mature

microRNAs (470):
hsa-miR-491-5p, hsa-miR-7973, hsa-miR-4766-3p, hsa-miR-4652-5p, hsa-miR-3616-5p, hsa-miR-765, hsa-miR-6819-3p, hsa-miR-6736-3p, hsa-miR-606, hsa-miR-3613-3p, hsa-miR-4695-5p, hsa-miR-6738-5p, hsa-miR-8057, hsa-miR-3191-5p, hsa-miR-4651, hsa-miR-4430, hsa-miR-548aj-3p, hsa-miR-4446-3p, hsa-miR-140-5p, hsa-miR-4659b-3p, hsa-miR-6756-5p, hsa-miR-4469, hsa-miR-4714-5p, hsa-miR-6770-3p, hsa-miR-320c,
hsa-miR-4680-3p, hsa-miR-548n, hsa-miR-93-5p, hsa-miR-6824-5p, hsa-miR-5585-5p, hsa-miR-3611, hsa-miR-3605-5p, hsa-miR-2276-5p, hsa-miR-548ap-3p, hsa-miR-6808-3p, hsa-miR-548x-3p, hsa-miR-545-3p, hsa-miR-202-3p, hsa-miR-588, hsa-miR-744-5p, hsa-miR-519d-3p, hsa-miR-4723-5p, hsa-miR-608, hsa-miR-661, hsa-miR-23b-3p, hsa-miR-1226-3p, hsa-miR-216a-3p, hsa-miR-548ac, hsa-miR-5047, hsa-miR-6879-5p,
hsa-miR-6132, hsa-miR-3677-5p, hsa-miR-3937, hsa-miR-4779, hsa-miR-27b-3p, hsa-miR-4512, hsa-miR-4302, hsa-miR-504-3p, hsa-miR-15b-5p, hsa-miR-665, hsa-miR-4326, hsa-miR-6509-3p, hsa-miR-3191-3p, hsa-miR-4278, hsa-miR-129-5p, hsa-miR-196a-5p, hsa-miR-1-3p, hsa-miR-4747-5p, hsa-miR-6789-5p, hsa-miR-4446-5p, hsa-miR-3189-5p, hsa-miR-877-5p, hsa-miR-186-5p, hsa-miR-6734-5p, hsa-miR-548ae-3p,
hsa-miR-4465, hsa-miR-505-5p, hsa-miR-1203, hsa-miR-423-5p, hsa-miR-5698, hsa-miR-4295, hsa-miR-3672, hsa-miR-6833-3p, hsa-miR-130a-5p, hsa-miR-130b-3p, hsa-miR-6765-3p, hsa-miR-181c-5p, hsa-miR-4284, hsa-miR-4317, hsa-miR-320b, hsa-miR-3652, hsa-miR-4699-5p, hsa-miR-103a-3p, hsa-miR-548e-3p, hsa-miR-6889-3p, hsa-miR-4495, hsa-miR-596, hsa-miR-1304-3p, hsa-miR-7155-3p, hsa-miR-4279,
hsa-miR-7156-3p, hsa-miR-6513-3p, hsa-miR-655-5p, hsa-miR-216b-3p, hsa-miR-4763-3p, hsa-miR-3136-3p, hsa-miR-6764-5p, hsa-let-7c-3p, hsa-miR-21-5p, hsa-miR-30d-5p, hsa-miR-6514-3p, hsa-miR-301b-3p, hsa-miR-92a-3p, hsa-miR-3135b, hsa-miR-3927-3p, hsa-miR-146a-3p, hsa-miR-548at-5p, hsa-miR-6794-5p, hsa-miR-7974, hsa-miR-548aa, hsa-miR-221-3p, hsa-miR-106b-5p, hsa-miR-99b-3p, hsa-miR-3679-5p, hsa-miR-615-3p,
hsa-miR-4467, hsa-miR-320d, hsa-miR-4726-3p, hsa-miR-301a-5p, hsa-miR-3609, hsa-miR-101-3p, hsa-miR-650, hsa-miR-6508-5p, hsa-miR-514a-5p, hsa-miR-4784, hsa-miR-6807-5p, hsa-miR-2116-5p, hsa-miR-5197-5p, hsa-miR-3183, hsa-miR-3144-5p, hsa-miR-23a-3p, hsa-miR-6825-5p, hsa-miR-7109-5p, hsa-miR-4422, hsa-miR-6859-5p, hsa-miR-423-3p, hsa-miR-6798-5p, hsa-miR-4325, hsa-miR-548d-3p, hsa-miR-6779-3p,
hsa-let-7d-5p, hsa-miR-4772-3p, hsa-miR-4477b, hsa-miR-660-3p, hsa-miR-363-3p, hsa-miR-5690, hsa-miR-7106-5p, hsa-miR-95-5p, hsa-miR-629-3p, hsa-miR-4668-3p, hsa-miR-17-5p, hsa-miR-4736, hsa-miR-3921, hsa-miR-30b-5p, hsa-miR-6830-3p, hsa-miR-4668-5p, hsa-miR-4423-5p, hsa-miR-4501, hsa-miR-548aq-3p, hsa-miR-4653-5p, hsa-miR-7152-5p, hsa-miR-484, hsa-miR-30e-5p, hsa-miR-1304-5p, hsa-miR-7856-5p,
hsa-miR-4701-5p, hsa-miR-3158-5p, hsa-miR-6864-3p, hsa-miR-487a-5p, hsa-miR-7111-5p, hsa-miR-140-3p, hsa-miR-6721-5p, hsa-miR-433-5p, hsa-miR-3126-5p, hsa-miR-19b-3p, hsa-miR-96-5p, hsa-miR-3926, hsa-miR-106a-3p, hsa-miR-20b-5p, hsa-let-7i-5p, hsa-miR-4705, hsa-miR-5196-5p, hsa-miR-214-5p, hsa-miR-1227-3p, hsa-miR-1914-3p, hsa-miR-759, hsa-miR-4722-5p, hsa-miR-181b-5p, hsa-miR-6892-3p, hsa-miR-6877-3p,
hsa-miR-4659a-3p, hsa-miR-7845-5p, hsa-miR-4490, hsa-miR-1297, hsa-miR-3184-5p, hsa-miR-5193, hsa-miR-4677-5p, hsa-miR-4458, hsa-miR-550b-2-5p, hsa-miR-6845-3p, hsa-miR-3124-3p, hsa-miR-8066, hsa-miR-3115, hsa-miR-6858-5p, hsa-miR-410-3p, hsa-miR-548ah-5p, hsa-miR-548bb-3p, hsa-miR-130b-5p, hsa-let-7b-5p, hsa-miR-301b-5p, hsa-miR-532-5p, hsa-miR-5699-5p, hsa-miR-6776-3p, hsa-miR-548t-3p, hsa-miR-4524a-5p,
hsa-miR-145-3p, hsa-miR-550a-3-5p, hsa-miR-3678-3p, hsa-miR-2467-3p, hsa-miR-26b-5p, hsa-miR-210-5p, hsa-miR-6860, hsa-miR-4443, hsa-miR-128-3p, hsa-miR-4304, hsa-miR-6782-5p, hsa-miR-573, hsa-miR-874-5p, hsa-miR-548z, hsa-miR-4477a, hsa-miR-5582-3p, hsa-miR-361-5p, hsa-miR-6870-5p, hsa-miR-4684-5p, hsa-miR-1207-5p, hsa-miR-6749-3p, hsa-miR-877-3p, hsa-miR-653-3p, hsa-miR-421, hsa-miR-3116,
hsa-miR-7111-3p, hsa-miR-1301-3p, hsa-miR-3125, hsa-miR-4709-5p, hsa-miR-520c-3p, hsa-miR-7976, hsa-miR-196b-5p, hsa-miR-199b-5p, hsa-miR-183-5p, hsa-miR-122-5p, hsa-miR-6501-5p, hsa-miR-3152-3p, hsa-miR-6504-3p, hsa-miR-19a-3p, hsa-miR-3664-5p, hsa-miR-98-5p, hsa-miR-215-5p, hsa-miR-6165, hsa-miR-6890-3p, hsa-miR-6783-3p, hsa-miR-361-3p, hsa-miR-7977, hsa-miR-6873-5p, hsa-miR-6817-3p, hsa-miR-518c-5p,
hsa-miR-4252, hsa-miR-4667-3p, hsa-miR-1226-5p, hsa-miR-7844-5p, hsa-miR-4524b-5p, hsa-miR-939-5p, hsa-miR-548e-5p, hsa-miR-4282, hsa-miR-92a-2-5p, hsa-miR-646, hsa-miR-3150b-3p, hsa-miR-543, hsa-miR-6811-3p, hsa-miR-296-3p, hsa-miR-25-3p, hsa-miR-155-5p, hsa-miR-4694-5p, hsa-miR-6875-5p, hsa-miR-7112-5p, hsa-miR-3612, hsa-miR-203a-5p, hsa-miR-1915-3p, hsa-miR-124-3p, hsa-miR-548ah-3p, hsa-miR-548j-3p,
hsa-miR-181a-5p, hsa-miR-5680, hsa-miR-7843-5p, hsa-miR-34a-5p, hsa-miR-4451, hsa-miR-516b-5p, hsa-miR-4795-5p, hsa-miR-6735-5p, hsa-miR-4723-3p, hsa-miR-1257, hsa-miR-4262, hsa-miR-7110-3p, hsa-miR-26a-5p, hsa-miR-6812-3p, hsa-miR-4687-5p, hsa-miR-92b-5p, hsa-miR-548p, hsa-miR-195-5p, hsa-miR-4716-3p, hsa-miR-6892-5p, hsa-let-7e-5p, hsa-miR-4719, hsa-miR-4758-3p, hsa-miR-6834-5p, hsa-miR-33a-3p,
hsa-miR-1247-5p, hsa-miR-455-5p, hsa-miR-4797-5p, hsa-miR-3915, hsa-miR-4524a-3p, hsa-miR-6715b-3p, hsa-miR-129-2-3p, hsa-miR-1185-5p, hsa-miR-6895-3p, hsa-miR-6081, hsa-miR-374a-5p, hsa-miR-4632-5p, hsa-miR-3924, hsa-miR-6846-3p, hsa-miR-1271-3p, hsa-miR-505-3p, hsa-miR-1224-5p, hsa-miR-548a-3p, hsa-miR-5586-3p, hsa-miR-4427, hsa-miR-3074-5p, hsa-miR-4689, hsa-miR-3616-3p, hsa-miR-548h-3p, hsa-miR-4768-5p,
hsa-miR-16-5p, hsa-miR-1343-5p, hsa-miR-6823-5p, hsa-miR-24-1-5p, hsa-miR-548l, hsa-miR-1324, hsa-miR-6859-3p, hsa-miR-5589-3p, hsa-miR-6766-5p, hsa-miR-4633-5p, hsa-miR-1277-5p, hsa-miR-20a-5p, hsa-miR-99a-5p, hsa-miR-6769b-3p, hsa-miR-5693, hsa-miR-424-5p, hsa-miR-7159-5p, hsa-miR-488-5p, hsa-miR-641, hsa-miR-609, hsa-miR-4500, hsa-miR-32-5p, hsa-miR-27a-3p, hsa-miR-624-3p, hsa-let-7f-5p,
hsa-miR-4429, hsa-miR-1260b, hsa-miR-194-3p, hsa-miR-320a-3p, hsa-miR-483-3p, hsa-miR-550a-5p, hsa-miR-5571-5p, hsa-miR-33a-5p, hsa-miR-202-5p, hsa-miR-8062, hsa-miR-190a-3p, hsa-miR-1178-5p, hsa-miR-4661-5p, hsa-miR-22-5p, hsa-miR-6881-3p, hsa-miR-1470, hsa-miR-4496, hsa-miR-149-5p, hsa-miR-548c-3p, hsa-miR-6836-5p, hsa-miR-4440, hsa-miR-6875-3p, hsa-miR-30a-5p, hsa-miR-6831-5p, hsa-miR-192-5p,
hsa-miR-455-3p, hsa-miR-130a-3p, hsa-miR-6780a-3p, hsa-miR-301a-3p, hsa-miR-24-3p, hsa-miR-1229-3p, hsa-miR-6804-5p, hsa-miR-642a-5p, hsa-miR-24-2-5p, hsa-miR-503-5p, hsa-miR-8067, hsa-miR-199a-5p, hsa-miR-92b-3p, hsa-miR-425-5p, hsa-miR-5187-3p, hsa-miR-30c-5p, hsa-miR-7703, hsa-miR-4436b-3p, hsa-miR-6810-5p, hsa-miR-3617-5p, hsa-miR-107, hsa-miR-129-1-3p, hsa-miR-651-5p, hsa-miR-367-3p, hsa-miR-6829-5p,
hsa-miR-337-3p, hsa-miR-4999-3p, hsa-miR-3681-3p, hsa-miR-3916, hsa-let-7c-5p, hsa-miR-409-3p, hsa-miR-5011-5p, hsa-miR-744-3p, hsa-miR-302c-5p, hsa-miR-6838-5p, hsa-let-7a-5p, hsa-miR-3666, hsa-miR-6828-5p, hsa-miR-607, hsa-miR-5194, hsa-miR-548am-3p, hsa-miR-487b-5p, hsa-miR-6753-5p, hsa-miR-548f-3p, hsa-miR-451b, hsa-miR-6873-3p, hsa-miR-4436b-5p, hsa-miR-3065-3p, hsa-miR-3163, hsa-let-7g-5p,
hsa-miR-181d-5p, hsa-miR-548ar-3p, hsa-miR-10b-3p, hsa-miR-548az-3p, hsa-miR-4765, hsa-miR-8055, hsa-miR-342-3p, hsa-miR-3692-3p, hsa-miR-497-5p, hsa-miR-3622b-5p, hsa-miR-1343-3p, hsa-miR-6740-3p, hsa-miR-15a-5p, hsa-miR-218-5p, hsa-miR-454-3p, hsa-miR-23c, hsa-miR-1468-3p, hsa-miR-760, hsa-miR-4272, hsa-miR-3973
